Compound: CAPTOPRIL
Species: Homo sapiens
Database: Probes & Drugs

Targets (27):
- ACE2 (angiotensin converting enzyme 2): biochemical pActivity 8.05
- ACE (angiotensin I converting enzyme): inhibitor; biochemical pActivity 8.4; drug target
- BLANDM-1: biochemical pActivity 5.41
- BLA2: biochemical pActivity 4.67
- HSD17B10 (hydroxysteroid 17-beta dehydrogenase 10): biochemical pActivity 4.4
- BLAIMP-1: biochemical pActivity 5.46
- DAPE: biochemical pActivity 5.61
- REN1: biochemical pActivity 8.77
- KDM4E (lysine demethylase 4E): biochemical pActivity 4.95
- TGR: biochemical pActivity 4.95
- PMP22 (peripheral myelin protein 22): biochemical pActivity 4.07
- HRH1 (histamine receptor H1): biochemical pActivity 6.28
- MMP9 (matrix metallopeptidase 9): inhibitor
- THPO (thrombopoietin): biochemical pActivity 4.9
- LMNA (lamin A/C): biochemical pActivity 4.9
- LTA4H (leukotriene A4 hydrolase): inhibitor; biochemical pActivity 5.2
- PEPD (peptidase D): biochemical pActivity 4.6
- BLAVIM-2: biochemical pActivity 5.84
- MAPT (microtubule associated protein tau): biochemical pActivity 4.65
- HTR2A (5-hydroxytryptamine receptor 2A): biochemical pActivity 4.86
- F2 (coagulation factor II, thrombin): biochemical pActivity 7.32
- ALOX15 (arachidonate 15-lipoxygenase): biochemical pActivity 4.6
- FFP: biochemical pActivity 4.3
- MMP2 (matrix metallopeptidase 2): inhibitor
- PTGS1 (prostaglandin-endoperoxide synthase 1): biochemical pActivity 4.77
- PTGS2 (prostaglandin-endoperoxide synthase 2): biochemical pActivity 4.92
- BDKRB1 (bradykinin receptor B1): activator
